Mayetiola destructor: curated Gene Ontology annotations
Source: UniProt-GOA
Evidence codes: ISS sequence or structural similarity

ATP hydrolysis activity (molecular function, GO:0016887)
- O16808 (Actin): enables, ISS
